ZNF26 (zinc finger protein 26)
Homo sapiens, ChEA3 tissue library, innate immunity

Content: genes co-expressed with the factor in samples of this tissue

Co-expressed genes (300):
RPS6KA5 PGM5P2 CA5A SAG HNRNPA1P54 MYLK3 NEK5 CYP3A5 CHST12 MCF2L2 AC073065.3 SPINK9 FAM228B METTL21A MAB21L3 PGBD4 FAM221A ZNF280B SCRG1 PCDHB1 ZBTB8B ZNF829 KCNJ6 GSTO2 RAD54L2
ZNF891 FAM107A NPFFR1 RP5-994D16.11 BTBD9 GCNT3 CRPPA ASB3 ADAMTSL3 ZC3H8 MGAT4C CFAP92 RIC8B FRK C2CD3 SPP2 GEMIN6 GUSBP3 TRIM72 GDPGP1 KLRD1 TBC1D8B DCD CMB9-22P13.1 CHST6
ZNF70 CEP41 TFAP4 CPEB1 PLA2R1 PPIAL4G REXO1L1P ZBTB25 GSDMB ZBTB8A KIAA1328 NOPCHAP1 RBM22P2 CIBAR1P2 RP11-229P13.2 PLAG1 SIX3 EXPH5 HLA-V EFCAB11 C4orf36 CDKL5 ZNF546 WFDC1 ETFBKMT
SCYL3 NMD3 RP11-38O23.4 C15orf40 TOGARAM2 MS4A2 RP11-484L7.1 TMEM212 OR9Q1 ADAM32 SULT1B1 NAALADL2 ZNF426 COL8A1 ALG14 RP11-93O17.2 CFAP69 TMPRSS4 FBXL18 RASEF SRGAP1 WDR43 ABCC9 SPATA17 MROH7
RPAP2 RP11-111M22.2 SLC24A2 ZNF527 CTD-2062F14.2 MGA SMAD2 Z97634.3 ZNF835 AC008914.1 TRIM73 DPP6 RP11-307A17.2 CCDC122 GPLD1 RP11-578F21.4 GJD2 TRIM41 METTL8 DEPDC4 POTEC AC006509.7 SLC35A3 AC156455.2 PLPP2
ZNF268 ZNF585B ARID5B FAM241A SLC35G5 CFAP54 ARHGEF26 SENP5 COL28A1 RP11-358L22.2 CNKSR3 SLC35E3 SLC13A5 ZNF442 RP11-324H7.1 AFG2A FANCD2 ERBB3 NEUROD1 ATAD3C GOLGA6L2 FLRT2 SLC3A1 MIPOL1 RPS3AP46
TMEM144 AC004386.4 USP8 HEPACAM CDH19 FUT2 NAP1L6P ZNF431 RP11-24B13.2 NOS1 CLDN11 RP11-350O14.18 SCLY NEDD4 GYG2P1 CNDP1 ZNF850 SKINT1L WDR31 SHISA2 AC008565.1 EEF1A1P31 WTIP EYA1 FBXO15
AC008132.13 HSD17B2 MOGAT3 SHOX KLK2 ANXA8L1 WDPCP KIR3DX1 MRPS23 HOXB13 PKD1L2 SLC9A4 PLD5 TCF23 ZNHIT1 ZNF397 RP5-928E24.4 TTLL5 RHD MMS22L IRAK1BP1 ANK3 PDZD7 COG8 MYO15A
LIPH RIMS2 CTD-2521M24.4 PRSS27 ZNF562 ZNF121 MANSC1 U2AF1L4 ANKS1B TMTC3 FGF8 HERC2P8 PDE10A MARVELD2 TYRO3 HTN1 CDIN1 ZNF462 MARCKSL1P2 H4C15 CYB5R5 SACK1F SLC4A5 ZNF383 PCDHA5
RP11-451G4.2 GNRHR2 CACNA1A MECOM AC009060.1 GRAMD4P3 SPIRE2 RNFT2 H2BC26 ZNF688 POU2AF1 TSLIG3C SYT14 KCNB1 CFAP74 CYP4F8 CCBE1 SCN2B MARVELD3 KRT26 TRIML2 TMEM45A SHH EFCAB12 KAT7
LMOD3 GOLGA6L22 HERC2P5 LETM1 LRRC37A ONECUT3 MINAR2 UBXN6 GABPB2 SLC27A5 OSBPL6 PTPN14 RP11-354K4.1 RP11-583F2.1 RNF152 SLC25A16 XRCC2 NANOG YAF2 SLC30A7 PDE4C AC017081.1 AC017081.3 NAV3 FSIP2
RP11-628J14.1 PRRT2 FGF13 CATSPERG AKR1B15 SLC4A1 RP11-814E24.1 HINFP TTC19 ATP10B KCNH5 DNASE1 LCLAT1 AAK1 ZNF665 CFAP221 MC2R AC074141.3 KCNE4 TRMT9B XPNPEP3 RP1-321E8.5 PDZD8 CNOT7 LRRC2
